# interleukin-8 binding

Organism: Macaca mulatta
Source: Gene Ontology annotations
Aspect: molecular function
Evidence codes: IEA electronic annotation

Binding to interleukin-8.

Genes annotated directly (2):
- CXCR1 (C-X-C motif chemokine receptor 1): enables, IEA
- CXCR2 (C-X-C motif chemokine receptor 2): enables, IEA

Identifier: GO:0019959
Synonyms: IL-8 binding
Parent terms: is a C-X-C chemokine binding
